GO term: dendritic spine morphogenesis
Species: Bos taurus
Database: Gene Ontology annotations
Description: The process in which the anatomical structures of a dendritic spine are generated and organized. A dendritic spine is a protrusion from a dendrite and a specialized subcellular compartment involved in synaptic transmission.
Identifier: GO:0060997
Parent terms: is a neuron projection development; is a neuron projection morphogenesis; is a dendritic spine organization; part of dendrite morphogenesis; part of dendritic spine development
Aspect: biological process
Evidence codes: IBA biological aspect of ancestor; IEA electronic annotation; ISS sequence or structural similarity

Genes annotated directly (3):
- CDC42 (cell division cycle 42): involved in, ISS
- DOCK10 (dedicator of cytokinesis 10): involved in, IBA; IEA
- WASL (WASP like actin nucleation promoting factor): involved in, ISS

Genes annotated directly: involved in, IEA (5):
- CTNND2 (catenin delta 2)
- DLG4 (discs large MAGUK scaffold protein 4)
- EPHB1 (EPH receptor B1)
- SHANK1 (SH3 and multiple ankyrin repeat domains 1)
- ZNF365 (zinc finger protein 365)
